Organism: Homo sapiens
Source: miEAA, GO Annotations mature

microRNAs (2):
- hsa-miR-205-5p
- hsa-miR-29b-3p

microRNA set: regulation of aorta morphogenesis (GO:1903847)
